# protein import into peroxisome matrix, receptor recycling

Organism: Schizosaccharomyces pombe
Source: Gene Ontology annotations
Aspect: biological process
Evidence codes: ISO sequence orthology

The process in which peroxisome targeting sequence receptors dissociates from cargo proteins and are returned to the cytosol.

Genes annotated directly (3):
- pex1 (AAA family ATPase Pex1): involved in, ISO
- SPOM_SPAC57A7.15C (uncharacterized protein): involved in, ISO
- SPOM_SPCC16C4.04 (uncharacterized protein): involved in, ISO

Identifier: GO:0016562
Synonyms: peroxisome matrix protein import, receptor recycling; protein transport into peroxisome matrix, receptor recycling; receptor recycling during peroxisome matrix protein import; receptor recycling during protein import into peroxisome matrix; receptor recycling during protein transport into peroxisome matrix
Parent terms: is a receptor recycling; part of protein import into peroxisome matrix
